Organism: Homo sapiens
Source: Enrichr library ChEA 2022
Set type: target genes near binding peaks of a transcription factor in ChIP experiments
Resource: https://maayanlab.cloud/chea3/

Genes (216):
ADAMTS4, ADCY5, AGPS, AHCYL2, ALKBH5, ANKRD16, ANKRD26, ANKS1B, APMAP, ARHGAP35, ARHGEF10L, ARIH2, ASB11, ATAD3B, ATG13, ATP10B, AUTS2, BRD7, C2CD3, C3, CAMK2G, CAMKK2, CAMTA1, CASD1, CAST,
CC2D2A, CCDC154, CCND2, CCNF, CDC42SE2, CDH23, CELF1, CHURC1, CLASP2, CLCNKB, CLIP4, CLRN1, CNOT2, CNOT8, COL22A1, COL5A1, CPB1, CST7, CST8, DAOA, DCUN1D4, DDX39A, DEFB136, DHX9, DOCK2,
DRAM1, DTX4, DVL2, DYNC1H1, DYRK1A, EEF1A1, EIF2B4, EIF4G3, EIF5B, ERCC1, EYA2, FAM107B, FAM167B, FANCA, FARP1, FCER1A, FCHO1, FERMT2, GADD45G, GALNT2, GBE1, GBF1, GCLC, GLS2, GOLGA1,
GREB1, GTF2A1L, GTF2I, HCFC1, HOMER2, IL6ST, INHBE, INSR, INVS, ITPR2, ITPRIPL1, JUND, KAZN, KCNAB2, KCNQ2, KCTD10, KRTAP20-2, LCE4A, LCN9, LMTK2, LPIN3, LRP2, LRRC8B, MAP2K4, MAPK14,
MCM3, MCM5, MED24, MFSD11, MGAT4A, MICU2, MNX1, MROH1, MRPL4, MTMR9, NACC2, NAP1L1, NAP1L5, NCEH1, NDFIP2, NEK4, NEMP1, NEU3, NISCH, NLRP12, NOP56, NPBWR2, NR1D2, NR2C2, NRG4,
NUP98, OFD1, OR5AN1, OVCH1, PAAF1, PABPC1L, PARP2, PCCB, PCGF6, PCM1, PFN2, PHLDB2, PLCB1, PLCD4, PLEKHG2, PNOC, POMT1, POU2F2, PPM1A, PRICKLE2, PRKDC, PRRG1, PRRG3, PSME4, PTK2,
PTTG1IP, QSER1, RACGAP1, RBM27, RCN1, REG3G, RELL1, RFTN1, RHOBTB1, RMND5A, RPS29, RPUSD2, SCGB2A1, SCRN1, SFSWAP, SFXN5, SLC12A6, SLC22A4, SLC29A2, SLC33A1, SLC38A9, SNX14, SOX7, SPATA2, SPHK2,
SREK1, STK10, STRIP1, TAF4, TBC1D1, TBC1D5, TCAP, TCF12, TEAD2, THSD7A, TMCC2, TMEM109, TNC, TNXB, TOR1A, TPD52, TRADD, TRAF3IP3, TRIM4, TRIO, TRPS1, TRUB2, TTLL12, UGP2, VPS13B,
VRK1, WDFY2, WDR74, WDR81, WNT5A, WWC1, XXYLT1, ZC3H14, ZDHHC17, ZNF10, ZNF207, ZNF233, ZNF28, ZNF440, ZNF628, ZNF830

Gene set: FOXI1 33610681 ChIP-Seq GES1 Human Gastric Carcinoma
Study: PMID:33610681
